Organism: Rattus norvegicus
Source: miEAA, GO Annotations indirect mature

microRNAs (4):
rno-miR-542-3p, rno-miR-221-5p, rno-miR-29b-3p, rno-miR-124-3p

microRNA set: leukocyte cell-cell adhesion (GO:0007159)
